Organism: Mus musculus
Source: miEAA, GO Annotations indirect mature

microRNAs (30):
mmu-miR-1187 mmu-miR-1195 mmu-miR-149-5p mmu-miR-15a-5p mmu-miR-17-5p mmu-miR-190a-5p mmu-miR-26a-5p mmu-miR-3089-5p mmu-miR-34b-5p mmu-miR-425-5p mmu-miR-466a-5p mmu-miR-466d-5p mmu-miR-466e-5p mmu-miR-466i-5p mmu-miR-466k mmu-miR-466l-5p mmu-miR-466m-3p mmu-miR-466n-3p mmu-miR-466o-3p mmu-miR-466p-5p mmu-miR-466q mmu-miR-500-3p mmu-miR-501-3p mmu-miR-5113 mmu-miR-665-3p
mmu-miR-690 mmu-miR-703 mmu-miR-804 mmu-miR-871-5p mmu-miR-9-5p

microRNA set: zinc ion transport (GO:0006829)
